Set: 16140871-SuppTable7
Species: Homo sapiens
Database: Harmonizome dataset GeneSigDB Published Gene Signatures
Study: PMID:16140871
Link: http://genesigdb.org/genesigdb/signaturedetail.jsp?signatureId=16140871-SuppTable7
Set type: PubMedID
Association: gene-PubMedID associations by PubMedID of publication reporting gene signature
Measurement: association by data aggregation

Genes (155):
ACTN1, ADAM19, ALOX5, ALOX5AP, AQP3, AZU1, BCL11B, BLVRB, BPI, CALM1, CCL4, CCL5, CCR7, CCR8, CD14, CD163, CD1D, CD2, CD36, CD3D, CD3G, CD48, CD7, CD8A, CD96,
CDA, CDC25B, CEACAM6, CEACAM8, CHST2, CHST6, CKAP4, CORO1A, CPVL, CRTAM, CSF2RA, CST3, CST7, CSTA, CTSB, CTSH, CYBB, DEFA1, DEFA4, DOK2, DUSP1, F13A1, FBP1, FCGR2A, FCGR3A,
FCN1, FGL2, FGR, FYB1, FYN, GNLY, GPR65, GZMA, GZMB, GZMH, GZMK, HCK, HK3, HNMT, HSPA6, IGF2R, IGLJ3, IL10RA, IL13RA1, IL18RAP, IL7R, IQGAP1, ITGAM, ITGAX, ITGB7,
ITK, KCTD12, KLRB1, KLRC3, KLRC4, KLRD1, KLRF1, KLRF2, KYNU, LBH, LCK, LEF1, LGALS2, LGALS3, LILRA3, LILRA4, LPXN, MAFB, MAN1C1, MGAT4A, MNDA, MS4A3, MS4A6A, MYBL1, MYO1F,
NCF1, NCF2, NEDD9, NELL2, NKG7, NPL, OSTM1, PDXK, PILRA, PRF1, PRKCA, PRKCD, PRTN3, PSAP, PSTPIP1, PTGDS, QPCT, RAB27A, RAB31, RASGRP1, RBL2, RNASE2, RNASE3, RNASE6, RORA,
RTN1, S100A10, S100A12, S100A9, SAMHD1, SECTM1, SERPINA1, SGSH, SIGLEC7, SLC11A1, SLC15A3, SLC7A7, SMPDL3A, SPIDR, STX11, SUCLG2, SYNE2, TBC1D8, TBX21, TFEB, TGFBI, TGFBR3, TIAM1, UBE2D1, UGCG,
VNN2, XCL1, XCL2, ZFP36, ZFP36L1
